GO0032092 positive regulation of protein binding
Homo sapiens, miEAA, miRWalk GO mature

microRNAs (86):
hsa-miR-505-5p hsa-miR-181a-5p hsa-miR-106b-5p hsa-miR-1-3p hsa-miR-124-3p hsa-miR-342-3p hsa-miR-182-5p hsa-miR-1260b hsa-miR-324-5p hsa-miR-103a-3p hsa-miR-375-3p hsa-miR-1250-5p hsa-miR-26a-5p hsa-let-7b-5p hsa-miR-215-5p hsa-miR-193b-3p hsa-miR-107 hsa-miR-194-5p hsa-miR-425-5p hsa-miR-93-5p hsa-miR-222-3p hsa-miR-29a-3p hsa-miR-31-3p hsa-miR-615-3p hsa-miR-27a-3p
hsa-miR-500a-3p hsa-miR-21-5p hsa-miR-374a-5p hsa-miR-320b hsa-miR-218-5p hsa-miR-200c-3p hsa-miR-423-5p hsa-miR-149-5p hsa-miR-942-5p hsa-miR-200b-3p hsa-miR-340-5p hsa-miR-30a-3p hsa-miR-98-5p hsa-miR-128-3p hsa-miR-23b-3p hsa-miR-26b-5p hsa-miR-20b-5p hsa-miR-148a-3p hsa-miR-17-5p hsa-miR-148b-3p hsa-miR-197-3p hsa-miR-122-5p hsa-miR-877-3p hsa-miR-150-5p hsa-miR-192-5p
hsa-miR-15a-5p hsa-miR-183-5p hsa-miR-1180-3p hsa-miR-320a-3p hsa-miR-429 hsa-miR-373-3p hsa-miR-30c-5p hsa-miR-221-3p hsa-miR-92a-3p hsa-miR-16-5p hsa-let-7f-5p hsa-miR-22-5p hsa-miR-186-5p hsa-miR-1301-3p hsa-miR-181b-5p hsa-miR-140-5p hsa-miR-374b-5p hsa-miR-335-5p hsa-miR-484 hsa-miR-339-5p hsa-miR-25-3p hsa-miR-92b-3p hsa-miR-15b-5p hsa-miR-132-3p hsa-miR-18a-3p
hsa-miR-181d-5p hsa-miR-760 hsa-miR-130b-5p hsa-miR-34a-5p hsa-miR-10a-5p hsa-miR-9-5p hsa-miR-155-5p hsa-miR-24-3p hsa-miR-31-5p hsa-miR-744-5p hsa-miR-296-3p
